Organism: Homo sapiens
Source: miEAA, miRTarBase mature

microRNAs (15):
hsa-miR-1305, hsa-miR-148b-3p, hsa-miR-219b-5p, hsa-miR-323a-5p, hsa-miR-335-3p, hsa-miR-4768-5p, hsa-miR-511-5p, hsa-miR-607, hsa-miR-6715b-3p, hsa-miR-6809-3p, hsa-miR-6830-3p, hsa-miR-6833-3p, hsa-miR-6845-3p, hsa-miR-6873-3p, hsa-miR-876-3p

microRNA set: CRISP1
